SRP-dependent cotranslational protein targeting to membrane, translocation
Arabidopsis thaliana, Gene Ontology annotations

The process during cotranslational membrane targeting wherein proteins move across a membrane. SRP and its receptor initiate the transfer of the nascent chain across the endoplasmic reticulum (ER) membrane; they then dissociate from the chain, which is transferred to a set of transmembrane proteins, collectively called the translocon. Once the nascent chain translocon complex is assembled, the elongating chain passes directly from the large ribosomal subunit into the centers of the translocon, a protein-lined channel within the membrane. The growing chain is never exposed to the cytosol and does not fold until it reaches the ER lumen.

Identifier: GO:0006616
Synonyms: SRP-dependent cotranslational membrane targeting, translocation; SRP-dependent cotranslational protein-membrane targeting, translocation; translocation during SRP-dependent cotranslational protein targeting to membrane
Parent terms: is a intracellular protein transmembrane transport; part of SRP-dependent cotranslational protein targeting to membrane
Aspect: biological process
Evidence codes: IBA biological aspect of ancestor

Genes annotated directly: involved in, IBA (11):
SEC61 BETA, AT1G48900, AT1G78720, AT2G43640, SCY1, AT2G34250, AT5G60460, AT5G49500, ATHSRP54A, AT3G60540, SCY2
